Organism: Homo sapiens
Source: Probes & Drugs

Targets (8):
- AR (androgen receptor): biochemical pActivity 6.77
- AMPC: biochemical pActivity 5.0
- SMO (smoothened, frizzled class receptor): activator, agonist
- ESRRA (estrogen related receptor alpha): modulator
- ESRRG (estrogen related receptor gamma): modulator
- ESRRB (estrogen related receptor beta): modulator
- PGR (progesterone receptor): biochemical pActivity 9.48
- NR3C1 (nuclear receptor subfamily 3 group C member 1): agonist; cellular pActivity 8.96; drug target

Compound: HALCINONIDE
